# regulation of secretion

Organism: Mus musculus
Source: miEAA, miRPathDB GO Biological process mature

microRNAs (8):
mmu-miR-151-3p mmu-miR-1905 mmu-miR-1936 mmu-miR-34b-3p mmu-miR-378a-3p mmu-miR-378b mmu-miR-3964 mmu-miR-463-3p
